Organism: Mus musculus
Source: Gene Ontology annotations
Aspect: molecular function
Evidence codes: IDA direct assay; IEA electronic annotation; IMP mutant phenotype; ISO sequence orthology; ISS sequence or structural similarity

Genes annotated directly (3):
- Best3 (bestrophin 3): enables, IMP PMID:18414923
- P2rx5: enables, IDA PMID:36940138; IEA; ISO
- Best2 (bestrophin 2): enables, ISS

Shown not to apply (1):
- Best3 : enables, IMP PMID:18414923

Further genes annotated to more specific terms (49):
- Ano1 (anoctamin 1, calcium activated chloride channel)
- Ano10 (anoctamin 10)
- Ano2 (anoctamin 2)
- Ano4 (anoctamin 4)
- Ano5 (anoctamin 5)
- Ano6 (anoctamin 6)
- Ano7 (anoctamin 7)
- Ano8 (anoctamin 8)
- Ano9 (anoctamin 9)
- Aqp6 (aquaporin 6)
- Best1 (bestrophin 1)
- Cftr (CF transmembrane conductance regulator)
- Chrm5 (cholinergic receptor, muscarinic 5)
- Clca1 (chloride channel accessory 1)
- Clca2 (chloride channel accessory 2)
- Clca3a1 (chloride channel accessory 3A1)
- Clca3a2 (chloride channel accessory 3A2)
- Clca3b (chloride channel accessory 3B)
- Clca4a (chloride channel accessory 4A)
- Clca4b (chloride channel accessory 4B)
- Gabra1 (gamma-aminobutyric acid type A receptor subunit alpha 1)
- Gabra2 (gamma-aminobutyric acid type A receptor subunit alpha 2)
- Gabra3 (gamma-aminobutyric acid type A receptor subunit alpha 3)
- Gabra5 (gamma-aminobutyric acid type A receptor subunit alpha 5)
- Gabra6 (gamma-aminobutyric acid type A receptor subunit alpha 6)
- Gabrb1 (gamma-aminobutyric acid type A receptor subunit beta 1)
- Gabrb2 (gamma-aminobutyric acid type A receptor subunit beta 2)
- Gabrb3 (GABRB3, gamma-aminobutyric acid type A receptor subunit beta 3)
- Gabrd (gamma-aminobutyric acid (GABA) A receptor, subunit delta)
- Gabre (gamma-aminobutyric acid (GABA) A receptor, subunit epsilon)
- Gabrg2 (gamma-aminobutyric acid type A receptor, subunit gamma 2)
- Gabrg3 (gamma-aminobutyric acid type A receptor, subunit gamma 3)
- Gabrp (gamma-aminobutyric acid type A receptor subunit pi)
- Gabrq (gamma-aminobutyric acid type A receptor subunit theta)
- Gabrr1 (gamma-aminobutyric acid type A receptor subunit rho 1)
- Gabrr2 (gamma-aminobutyric acid type A receptor subunit rho 2)
- Gabrr3 (gamma-aminobutyric acid type A receptor subunit rho 3)
- Glra1 (glycine receptor, alpha 1 subunit)
- Glra2 (glycine receptor, alpha 2 subunit)
- Glra3 (glycine receptor, alpha 3 subunit)
- Glra4 (glycine receptor, alpha 4 subunit)
- Glrb (glycine receptor, beta subunit)
- Nmur2 (neuromedin U receptor 2)
- Pacc1 (proton activated chloride channel 1)
- Slc17a7 (solute carrier family 17 (sodium-dependent inorganic phosphate cotransporter), member 7)
- Slc1a7 (solute carrier family 1 (glutamate transporter), member 7)
- Ttyh1 (tweety family member 1)
- Ttyh2 (tweety family member 2)
- Ttyh3 (tweety family member 3)

GO term: ligand-gated monoatomic anion channel activity
Enables the transmembrane transfer of an inorganic anion by a channel that opens when a specific ligand has been bound by the channel complex or one of its constituent parts.
Identifier: GO:0099095
Parent terms: is a monoatomic anion channel activity; is a ligand-gated monoatomic ion channel activity
Child terms with annotated genes: intracellularly calcium-gated chloride channel activity (22); intracellularly ATP-gated chloride channel activity (1); extracellularly glutamate-gated chloride channel activity (2); extracellularly glycine-gated chloride channel activity (6); GABA-gated chloride ion channel activity (17); glycine-gated chloride ion channel activity (2); pH-gated chloride channel activity (2)
